Organism: Mus musculus (genes given as human orthologs)
Source: Harmonizome dataset MPO Gene-Phenotype Associations
Set type: phenotype
Association: gene-phenotype associations from phenotyping studies of knockout mice
Measurement: association by various assays depending on phenotype

Genes (7):
ABCA5 FGF10 FGFR2 FOXE1 NKX2-1 PAX3 PAX8

Set: athyroidism
congenital absence of the thyroid gland or suppression or absence of its hormonal secretion (Mammalian Phenotype Ontology, MP_0004663)
Link: http://www.informatics.jax.org/searches/Phat.cgi?id=MP:0004663
